GO term: ATP export
Species: Sus scrofa
Database: Gene Ontology annotations
Description: The directed movement of ATP out of a cell or organelle.
Identifier: GO:1904669
Parent terms: is a ATP transport
Aspect: biological process
Evidence codes: IEA electronic annotation; IMP mutant phenotype

Genes annotated directly (2):
- ANKH (ANKH inorganic pyrophosphate transport regulator): involved in, IMP PMID:24286344; IEA
- TRPV4 (transient receptor potential cation channel subfamily V member 4): involved in, IMP PMID:24286344

Genes annotated directly: involved in, IEA (7):
- CALHM4 (calcium homeostasis modulator family member 4)
- CALHM6 (calcium homeostasis modulator family member 6)
- CALHM3 (calcium homeostasis modulator 3)
- CALHM2 (calcium homeostasis modulator family member 2)
- CALHM1 (calcium homeostasis modulator 1)
- CALHM5 (calcium homeostasis modulator family member 5)
- SLC17A9 (solute carrier family 17 member 9)
